Phenotype: regulation of cytoplasmic pattern recognition receptor signaling pathway
Species: Danio rerio
Database: ZFIN single-gene phenotypes, by affected structure or process
Description: Any process that modulates the frequency, rate or extent of a cytoplasmic pattern recognition receptor signaling pathway.
Identifier: GO:0039531
Synonyms: regulation of cytosolic pattern recognition receptor signaling pathway
Parent terms: is a regulation of pattern recognition receptor signaling pathway; is a regulation of intracellular signal transduction
Regulates: regulates cytoplasmic pattern recognition receptor signaling pathway
Aspect: biological process

Genes whose perturbation gives this phenotype (1):
- gba1 (glucosylceramidase beta 1): (increased rate) gba1<nii2/nii2> ZDB-PUB-210527-2
